Organism: Caenorhabditis elegans
Source: Alliance of Genome Resources disease annotations
Evidence codes: IEA electronic annotation

Associated genes (1):
- fmi-1 (Cadherin EGF LAG seven-pass G-type receptor fmi-1): implicated via orthology, IEA based on CELSR1 (Hsa)

Disease: yellow nail syndrome
A syndrome that is characterized by an accumulation of protein-rich fluid (lymph) in the soft layers of tissue under the skin resulting in pleural effusions, lymphedema (due to lymphatic hypoplasia) and yellow dystrophic nails hat lack a cuticle, grow slowly, and are loose or detached.
Identifier: DOID:0050468
Synonyms: lymphedema and yellow nails; YNS
Parent terms: is a pigmentation disease; is a syndrome; is a lymphedema; is a Malformed Nails
